# cell cycle switching, mitotic to meiotic cell cycle (GO:0051728)

Organism: Caenorhabditis elegans
Source: WormEnrichr library Coexpression Predicted GO Biological Process 2018
Set type: genes predicted for the term from their co-expression with genes already linked to it

Genes (167):
abi-1, acly-2, ani-1, ani-2, aptf-3, ari-1.4, aspm-1, C01F1.6, C17G10.1, cas-2, cdc-25.1, cdc-48.1, cdt-2, ced-3, cgh-1, chin-1, chl-1, cin-4, cku-70, clk-2, coh-4, cpar-1, cpb-3, cpg-1, cpg-2,
crml-1, cyp-31A2, cyp-31A3, czw-1, dna-2, dog-1, dro-1, drp-1, drsh-1, ect-2, efa-6, egg-4, egg-5, ego-1, elli-1, exo-3, F25G6.9, F26F2.7, F52B5.2, F56D2.2, gex-3, gfat-2, gla-3, gld-1, gld-3,
gld-4, glh-2, glp-1, gon-4, hat-1, hcp-1, hcp-2, hcp-4, him-1, him-3, him-6, hira-1, hop-1, hrde-1, hsr-9, htp-3, icp-1, ife-3, ifet-1, ima-1, ima-2, imb-3, immt-2, ints-2, isw-1,
K12D12.5, kca-1, klp-19, let-99, lex-1, mans-4, marc-3, meg-4, mel-28, mex-1, mex-5, mre-11, mrp-4, mrp-7, msh-2, msh-6, mut-14, mut-7, nasp-2, natc-1, nmy-2, nop-1, nos-1, nos-3, npp-10,
npp-14, npp-15, npp-21, npp-3, npp-6, npp-9, ntl-2.2, orc-1, par-4, pash-1, pgap-1, plk-1, plk-2, pold-1, pole-1, polh-1, prg-1, puf-3, puf-5, puf-8, pup-2, rad-51, rcor-1, rga-3, rme-2,
rnp-8, rod-1, rpn-2, rpn-5, rrf-3, rsa-2, rtel-1, samp-1, sart-3, scc-1, sdha-2, sep-1, sin-3, smc-4, snpc-1.2, spd-1, spd-2, spd-5, sqv-5, such-1, sun-1, T16G12.6, tbc-2, tbcd-1, tim-1,
uba-1, uba-2, ufd-3, ulp-1, usip-1, usp28, wago-4, wee-1.3, wrn-1, xpb-1, xpf-1, Y57A10A.31, zif-1, zipt-7.1, zwl-1, zyg-12, zyg-9
